# EmrE multidrug transporter complex

Organism: Pseudomonas aeruginosa PAO1
Source: Gene Ontology annotations
Aspect: cellular component
Evidence codes: IBA biological aspect of ancestor

A transmembrane protein complex capable of transporting positively charged hydrophobic drugs across the plasma membrane thereby involved in conferring resistance to a wide range of toxic compounds (e.g. methyl viologen, ethidium bromide and acriflavine). It is commonly found in bacteria. In E. coli it forms a homodimer.

Genes annotated directly (1):
- PA4990 (SMR multidrug efflux transporter): part of, IBA

Identifier: GO:1990207
Parent terms: is a plasma membrane protein complex; is a transmembrane transporter complex
